Organism: Homo sapiens
Source: TFLink, small- and large-scale evidence (part 3 of 3)

Targets, continued:
RASGEF1A, RASGEF1B, RASGEF1C, RASGRF1, RASGRP1, RASGRP2, RASGRP3, RASIP1, RASL11A, RASSF1, RASSF2, RASSF3, RASSF4, RASSF5, RASSF7, RASSF8, RASSF9, RAVER1, RB1, RB1CC1, RBAK, RBAK-RBAKDN, RBBP5, RBBP6, RBBP7,
RBBP8, RBBP8NL, RBBP9, RBFOX2, RBIS, RBKS, RBL1, RBL2, RBM10, RBM12, RBM12B, RBM15, RBM15B, RBM18, RBM19, RBM20, RBM22, RBM23, RBM25, RBM26, RBM27, RBM28, RBM3, RBM33, RBM34,
RBM38, RBM39, RBM4, RBM42, RBM43, RBM45, RBM47, RBM48, RBM5, RBM6, RBM7, RBM8A, RBMS1, RBMS2, RBMS3, RBMXL1, RBP1, RBP5, RBPJ, RBPMS2, RBSN, RBX1, RC3H1, RC3H2, RCAN1,
RCAN3, RCBTB1, RCC1, RCC2, RCCD1, RCL1, RCN2, RCOR1, RCOR3, RDH10, RDH11, RDH13, RDH14, RDH16, RDH5, RECQL, RECQL4, RECQL5, REEP1, REEP4, REEP5, REL, RELA, RELCH, RELL2,
RELT, REN, REPIN1, REPS1, RER1, RERE, RERG, RESF1, REST, RETREG1, RETREG2, RETREG3, RETSAT, REV1, REV3L, REXO2, REXO4, REXO5, RFC1, RFC2, RFC3, RFC4, RFC5, RFESD, RFFL,
RFPL2, RFWD3, RFX1, RFX2, RFX3, RFX5, RFX6, RFX7, RFX8, RFXANK, RGCC, RGL1, RGL2, RGMA, RGMB, RGP1, RGS10, RGS12, RGS14, RGS16, RGS17, RGS20, RGS3, RGS4, RGS5,
RGS6, RGS7, RGS9, RHBDD3, RHBDF1, RHBDF2, RHBDL2, RHBDL3, RHBG, RHCE, RHCG, RHEB, RHEBL1, RHEX, RHOA, RHOB, RHOBTB1, RHOBTB2, RHOBTB3, RHOC, RHOD, RHOF, RHOG, RHOH, RHOT2,
RHOU, RHOV, RHPN1, RIBC1, RIC1, RIC8A, RIC8B, RICTOR, RIDA, RIF1, RIGI, RILP, RILPL1, RIMKLA, RIMOC1, RIMS1, RIN1, RIN2, RIN3, RING1, RINL, RINT1, RIOK2, RIOK3, RIOX1,
RIOX2, RIPK1, RIPK2, RIPK4, RIPOR1, RIPOR3, RIT1, RLF, RLIG1, RLN1, RMC1, RMDN1, RMDN2, RMDN3, RMI1, RMND1, RMND5A, RMND5B, RMP64, RNASE11, RNASE7, RNASEH1, RNASEL, RNASET2, RND1,
RND3, RNF10, RNF103, RNF11, RNF111, RNF115, RNF126, RNF128, RNF13, RNF130, RNF135, RNF138, RNF14, RNF141, RNF144A, RNF144B, RNF145, RNF146, RNF149, RNF151, RNF157, RNF166, RNF168, RNF175, RNF180,
RNF181, RNF183, RNF186, RNF187, RNF19A, RNF19B, RNF2, RNF207, RNF208, RNF212, RNF213, RNF215, RNF216, RNF217, RNF222, RNF223, RNF224, RNF225, RNF24, RNF31, RNF32, RNF34, RNF38, RNF39, RNF41,
RNF43, RNF44, RNF6, RNF7, RNF8, RNFT1, RNFT2, RNH1, RNLS, RNMT, RNPC3, RNPEP, RNPEPL1, RNPS1, RO60, ROBO1, ROBO2, ROBO3, ROBO4, ROCK2, ROGDI, ROM1, ROMO1, ROPN1B, ROPN1L,
ROR1, RORC, RP9, RPA1, RPA2, RPAIN, RPAP1, RPAP2, RPAP3, RPE, RPGRIP1, RPGRIP1L, RPH3A, RPH3AL, RPIA, RPL10A, RPL12, RPL13, RPL13A, RPL15, RPL18, RPL18A, RPL21, RPL22L1, RPL23,
RPL23A, RPL24, RPL26, RPL26L1, RPL27, RPL28, RPL3, RPL35, RPL35A, RPL36, RPL36AL, RPL37, RPL38, RPL39, RPL39L, RPL4, RPL41, RPL6, RPL8, RPL9, RPLP0, RPLP1, RPLP2, RPN1, RPN2,
RPP21, RPP25L, RPP38, RPP40, RPRD1A, RPRD1B, RPRD2, RPRM, RPS11, RPS12, RPS13, RPS14, RPS15A, RPS16, RPS17, RPS18, RPS19, RPS19BP1, RPS2, RPS20, RPS23, RPS25, RPS26, RPS27, RPS29,
RPS3A, RPS5, RPS6, RPS6KA1, RPS6KA2, RPS6KA3, RPS6KA4, RPS6KA5, RPS6KB1, RPS6KB2, RPS6KL1, RPS7, RPS8, RPS9, RPSA, RPTN, RPTOR, RPUSD1, RPUSD3, RRAGA, RRAGC, RRAGD, RRAS, RRAS2, RRBP1,
RREB1, RRM1, RRM2, RRM2B, RRN3, RRP12, RRP15, RRP1B, RRP8, RRS1, RSAD1, RSBN1, RSBN1L, RSF1, RSL1D1, RSL24D1, RSPH1, RSPH14, RSPH3, RSPH4A, RSPH6A, RSPO3, RSPRY1, RSRC1, RSRC2,
RSRP1, RTBDN, RTCA, RTCB, RTEL1, RTF2, RTKN, RTKN2, RTL10, RTL8A, RTL8C, RTL9, RTN1, RTN2, RTN3, RTN4, RTN4R, RTN4RL1, RTRAF, RUBCN, RUFY1, RUFY2, RUFY4, RUNDC1, RUNDC3A,
RUNDC3B, RUNX1, RUNX1T1, RUNX3, RUSC1, RUSC2, RUSF1, RUVBL1, RWDD1, RWDD2A, RWDD3, RWDD4, RXFP1, RXFP4, RXRA, RXRB, RXYLT1, RYBP, RYK, RYR2, S100A1, S100A10, S100A11, S100A12, S100A13,
S100A14, S100A16, S100A2, S100A3, S100A4, S100A5, S100A6, S100A7P3, S100A8, S100A9, S100P, S100PBP, S100Z, S1PR2, S1PR3, S1PR4, SAA1, SAA2, SAA2-SAA4, SAC3D1, SACK1A, SACK1B, SACK1C, SACK1D, SACK1E,
SACK1F, SACK1G, SACK1H, SACM1L, SAE1, SAFB, SAG, SALL4, SAMD11, SAMD12, SAMD13, SAMD14, SAMD15, SAMD4A, SAMD4B, SAMD8, SAMD9, SAMD9L, SAMHD1, SAMM50, SAMTOR, SANBR, SAP30, SAP30BP, SAP30L,
SAPCD2, SAR1A, SAR1B, SARAF, SARM1, SARNP, SARS1, SARS2, SART1, SART3, SASH1, SASS6, SAT1, SATB1, SATB2, SAV1, SAXO1, SAXO2, SAXO4, SAXO5, SAXO6, SAYSD1, SBDS, SBF1, SBF2,
SBK1, SBK2, SBK3, SBNO1, SBNO2, SBSN, SBSPON, SC5D, SCAF1, SCAF11, SCAI, SCAMP1, SCAMP3, SCAMP4, SCAMP5, SCAND3, SCAP, SCAPER, SCARB1, SCARB2, SCARF1, SCD, SCEL, SCFD1, SCG5,
SCGB1D2, SCGB2A1, SCGB2B2, SCIN, SCLT1, SCLY, SCMH1, SCN4A, SCN4B, SCN5A, SCNM1, SCNN1A, SCNN1D, SCNN1G, SCO1, SCO2, SCOC, SCP2, SCPEP1, SCRIB, SCRN2, SCRN3, SCRT1, SCUBE1, SCUBE2,
SCUBE3, SCYL1, SCYL2, SCYL3, SDAD1, SDC2, SDC4, SDCBP2, SDCCAG8, SDE2, SDF2, SDF2L1, SDHA, SDHAF1, SDHAF2, SDHAF3, SDHC, SDHD, SDK1, SDK2, SDR42E1, SDR9C7, SDSL, SEBOX, SEC11A,
SEC11C, SEC13, SEC14L1, SEC14L2, SEC14L5, SEC16A, SEC22A, SEC22B, SEC22C, SEC23A, SEC23B, SEC23IP, SEC24A, SEC24B, SEC24C, SEC31A, SEC61A2, SEC61B, SEC61G, SEC62, SEC63, SECISBP2, SECISBP2L, SEH1L, SEL1L,
SEL1L3, SELENBP1, SELENOH, SELENOI, SELENOK, SELENOM, SELENOT, SELENOV, SEMA3A, SEMA3B, SEMA3C, SEMA3D, SEMA3E, SEMA3F, SEMA4A, SEMA4B, SEMA4C, SEMA4D, SEMA4F, SEMA5A, SEMA5B, SEMA6A, SEMA6C, SEMA7A, SENP1,
SENP2, SENP5, SENP6, SENP7, SENP8, SEPHS1, SEPSECS, SEPTIN10, SEPTIN2, SEPTIN4, SEPTIN7, SEPTIN8, SEPTIN9, SERF2, SERGEF, SERHL2, SERINC3, SERINC5, SERP1, SERPINA1, SERPINA3, SERPINA4, SERPINA5, SERPINB1, SERPINB13,
SERPINB2, SERPINB5, SERPINB6, SERPINB7, SERPINB8, SERPINE1, SERPINF1, SERPINH1, SERPINI1, SERTAD2, SERTAD3, SERTAD4, SESN1, SET, SETBP1, SETD1A, SETD2, SETD3, SETD4, SETD5, SETD6, SETD7, SETD9, SETDB1, SETDB2,
SETMAR, SETX, SF1, SF3A1, SF3A2, SF3A3, SF3B2, SF3B3, SF3B4, SF3B5, SF3B6, SFI1, SFMBT1, SFMBT2, SFN, SFR1, SFRP2, SFRP4, SFSWAP, SFT2D2, SFT2D3, SFTA2, SFTPA2, SFTPD, SFXN1,
SFXN2, SFXN3, SFXN4, SFXN5, SGCA, SGCB, SGCE, SGK1, SGK2, SGK3, SGMS1, SGMS2, SGO1, SGO2, SGPL1, SGPP2, SGSH, SGSM1, SGSM2, SGSM3, SGTA, SH2B1, SH2B2, SH2B3, SH2D3A,
SH2D3C, SH2D4A, SH2D4B, SH2D5, SH2D6, SH2D7, SH3BGR, SH3BGRL2, SH3BGRL3, SH3BP1, SH3BP2, SH3BP4, SH3D19, SH3GL1, SH3GL3, SH3GLB2, SH3KBP1, SH3PXD2B, SH3RF1, SH3RF2, SH3TC1, SH3TC2, SH3YL1, SHANK2, SHARPIN,
SHB, SHC1, SHC3, SHCBP1L, SHFL, SHISA5, SHISA9, SHKBP1, SHLD2, SHLD3, SHMT1, SHOC1, SHOC2, SHPK, SHQ1, SHROOM2, SHROOM3, SHTN1, SIAE, SIAH1, SIAH2, SIDT1, SIDT2, SIGIRR, SIGMAR1,
SIK2, SIK3, SIKE1, SIL1, SIM2, SIN3A, SIN3B, SINHCAF, SIPA1, SIPA1L1, SIPA1L3, SIRAL2, SIRPA, SIRPB1, SIRT2, SIRT3, SIRT4, SIRT6, SIRT7, SIX2, SIX4, SIX5, SKA1, SKAP2, SKIC2,
SKIC8, SKIDA1, SKIL, SKP1, SKP2, SLA, SLAIN2, SLAMF7, SLC10A1, SLC10A3, SLC10A7, SLC11A2, SLC12A1, SLC12A2, SLC12A4, SLC12A6, SLC12A8, SLC12A9, SLC13A5, SLC14A1, SLC15A2, SLC15A3, SLC15A4, SLC16A1, SLC16A11,
SLC16A14, SLC16A3, SLC16A5, SLC16A6, SLC16A9, SLC17A5, SLC17A7, SLC17A8, SLC17A9, SLC19A1, SLC19A2, SLC19A3, SLC19A4P, SLC1A1, SLC1A4, SLC1A5, SLC20A1, SLC20A2, SLC22A11, SLC22A14, SLC22A15, SLC22A23, SLC22A31, SLC22A4, SLC22A5,
SLC22A8, SLC23A1, SLC24A1, SLC24A4, SLC25A1, SLC25A10, SLC25A12, SLC25A13, SLC25A15, SLC25A16, SLC25A17, SLC25A19, SLC25A20, SLC25A21, SLC25A23, SLC25A24, SLC25A25, SLC25A26, SLC25A27, SLC25A28, SLC25A29, SLC25A30, SLC25A32, SLC25A33, SLC25A35,
SLC25A36, SLC25A37, SLC25A38, SLC25A39, SLC25A4, SLC25A40, SLC25A42, SLC25A43, SLC25A44, SLC25A45, SLC25A5, SLC25A51, SLC26A11, SLC26A2, SLC26A5, SLC26A6, SLC26A7, SLC26A9, SLC27A2, SLC27A3, SLC27A4, SLC27A5, SLC27A6, SLC29A1, SLC29A2,
SLC29A3, SLC2A1, SLC2A10, SLC2A11, SLC2A12, SLC2A14, SLC2A4, SLC2A4RG, SLC2A5, SLC2A6, SLC2A8, SLC2A9, SLC30A4, SLC30A5, SLC30A6, SLC30A7, SLC31A1, SLC31A2, SLC33A1, SLC33A2, SLC35A4, SLC35A5, SLC35B3, SLC35B4, SLC35C1,
SLC35D2, SLC35D3, SLC35D4, SLC35E1, SLC35E2B, SLC35E3, SLC35E4, SLC35F2, SLC35F3, SLC35F5, SLC35F6, SLC35G1, SLC35H1, SLC36A1, SLC36A4, SLC37A1, SLC37A2, SLC37A3, SLC38A10, SLC38A11, SLC38A2, SLC38A6, SLC38A8, SLC38A9, SLC39A1,
SLC39A10, SLC39A11, SLC39A13, SLC39A14, SLC39A2, SLC39A6, SLC39A7, SLC39A8, SLC39A9, SLC3A2, SLC40A1, SLC41A1, SLC41A2, SLC41A3, SLC43A1, SLC43A2, SLC43A3, SLC44A1, SLC44A2, SLC44A3, SLC45A3, SLC45A4, SLC46A1, SLC46A3, SLC47A2,
SLC48A1, SLC49A3, SLC49A4, SLC4A10, SLC4A2, SLC4A3, SLC4A5, SLC4A7, SLC50A1, SLC51A, SLC51B, SLC52A1, SLC52A2, SLC52A3, SLC5A1, SLC5A11, SLC5A6, SLC60A1, SLC60A2, SLC66A1, SLC66A1LP, SLC66A2, SLC66A3, SLC67A1, SLC67A2,
SLC6A11, SLC6A12, SLC6A13, SLC6A14, SLC6A4, SLC6A6, SLC6A9, SLC71A1, SLC71A2, SLC71A3P, SLC75A1, SLC7A1, SLC7A11, SLC7A2, SLC7A6, SLC7A6OS, SLC7A7, SLC7A8, SLC8B1, SLC9A1, SLC9A2, SLC9A5, SLC9A6, SLC9A7, SLC9A8,
SLC9A9, SLC9B1, SLC9B2, SLC9D1, SLCO2A1, SLCO3A1, SLF1, SLF2, SLFN12, SLFN12L, SLFN13, SLFN5, SLIT1, SLIT2, SLITRK4, SLITRK5, SLK, SLMAP, SLPI, SLTM, SLU7, SLURP1, SLURP2, SLX9, SMAD1,
SMAD2, SMAD3, SMAD5, SMAD6, SMAD7, SMAGP, SMAP1, SMAP2, SMARCA2, SMARCA4, SMARCA5, SMARCAL1, SMARCC1, SMARCD1, SMARCD2, SMC1A, SMC2, SMC5, SMCO2, SMCO4, SMCR8, SMDT1, SMG1, SMG5, SMG6,
SMG7, SMG8, SMG9, SMIM10L1, SMIM12, SMIM13, SMIM14, SMIM15, SMIM19, SMIM20, SMIM22, SMIM26, SMIM29, SMIM30, SMIM31, SMIM35, SMIM5, SMIM7, SMIM8, SMKR1, SMNDC1, SMO, SMOX, SMPD1, SMPD4,
SMPDL3B, SMS, SMTN, SMTNL2, SMURF1, SMURF2, SMYD2, SMYD3, SMYD4, SNAI1, SNAI2, SNAI3, SNAP23, SNAP25, SNAP47, SNAPC1, SNAPC2, SNAPC3, SNAPC4, SNAPC5, SNAPIN, SNCB, SNCG, SND1, SNED1,
SNF8, SNIP1, SNPH, SNRK, SNRNP27, SNRNP40, SNRNP48, SNRNP70, SNRPA, SNRPA1, SNRPB, SNRPC, SNRPD1, SNRPD2, SNRPD3, SNRPE, SNRPF, SNRPG, SNTB2, SNTG2, SNU13, SNW1, SNX1, SNX10, SNX14,
SNX15, SNX16, SNX17, SNX18, SNX19, SNX2, SNX21, SNX22, SNX25, SNX27, SNX29, SNX3, SNX31, SNX32, SNX33, SNX4, SNX5, SNX6, SNX7, SNX8, SNX9, SOAT1, SOCS3, SOCS4, SOCS5,
SOD2, SOD3, SOHLH2, SON, SORBS1, SORBS2, SORCS2, SORD, SORT1, SOS1, SOWAHB, SOWAHC, SOX12, SOX13, SOX14, SOX15, SOX2, SOX21, SOX5, SOX6, SOX7, SP1, SP100, SP110, SP140L,
SP2, SP3, SP4, SPA17, SPAAR, SPACA3, SPACA6, SPACA9, SPACDR, SPAG1, SPAG16, SPAG17, SPAG5, SPAG7, SPAG8, SPAG9, SPAM1, SPARCL1, SPART, SPAST, SPATA1, SPATA12, SPATA17, SPATA18, SPATA2,
SPATA20, SPATA24, SPATA2L, SPATA31J1, SPATA32, SPATA33, SPATA6L, SPATS2, SPATS2L, SPC24, SPCS1, SPCS2, SPCS3, SPDYC, SPECC1, SPECC1L, SPEF1, SPEF2, SPEG, SPEN, SPESP1, SPG11, SPG21, SPHK1, SPHK2,
SPICE1, SPIDR, SPIN1, SPIN2B, SPIN3, SPIN4, SPINDOC, SPINK6, SPINK8, SPINT1, SPINT2, SPIRE1, SPMAP2, SPMIP3, SPMIP4, SPMIP5, SPNS1, SPNS2, SPNS3, SPOCK1, SPOCK2, SPON2, SPOP, SPOPL, SPPL2A,
SPPL2B, SPPL3, SPRED1, SPRED2, SPRED3, SPRR1A, SPRR1B, SPRR2A, SPRR2B, SPRR3, SPRTN, SPRY1, SPRY2, SPRY4, SPRYD3, SPRYD4, SPRYD7, SPSB1, SPSB2, SPSB3, SPTAN1, SPTB, SPTBN1, SPTBN2, SPTBN4,
SPTBN5, SPTLC2, SPTLC3, SPTSSA, SPTSSB, SQLE, SQOR, SQSTM1, SRA1, SRBD1, SRC, SRCAP, SRCIN1, SRD5A1, SRD5A3, SREBF1, SREK1, SREK1IP1, SRF, SRFBP1, SRGAP3, SRI, SRM, SRMS, SRP54,
SRP68, SRP72, SRPK1, SRPK2, SRPRA, SRPRB, SRR, SRRM1, SRRM2, SRRM3, SRRM5, SRRT, SRSF1, SRSF10, SRSF11, SRSF2, SRSF3, SRSF4, SRSF5, SRSF6, SRSF7, SRSF9, SRXN1, SS18, SS18L1,
SS18L2, SSB, SSBP1, SSBP2, SSBP3, SSBP4, SSC4D, SSH2, SSH3, SSNA1, SSPN, SSPOP, SSR1, SSR2, SSR3, SST, SSTR5, SSX2IP, ST13, ST20, ST3GAL1, ST3GAL2, ST3GAL4, ST3GAL6, ST6GAL1,
ST6GAL2, ST6GALNAC1, ST6GALNAC2, ST6GALNAC4, ST7L, ST8SIA1, ST8SIA4, ST8SIA6, STAC, STAG1, STAG2, STAM, STAM2, STAMBP, STAMBPL1, STAP2, STARD10, STARD13, STARD3, STARD3NL, STARD4, STARD5, STARD7, STARD8, STARD9,
STAT1, STAT2, STAT3, STAT4, STAT6, STAU1, STC2, STEAP1, STEAP2, STEAP3, STEAP4, STIM1, STIM2, STIMATE, STIMATE-MUSTN1, STING1, STIP1, STK10, STK11, STK11IP, STK16, STK17B, STK24, STK25, STK26,
STK3, STK31, STK32C, STK35, STK38, STK38L, STK39, STK4, STK40, STKLD1, STMN1, STMN3, STMP1, STN1, STOM, STOML1, STON1, STON2, STOX2, STPG1, STRA6, STRADA, STRADB, STRAP, STRIP1,
STRIP2, STRN, STRN4, STS, STT3A, STT3B, STUB1, STX10, STX11, STX16, STX16-NPEPL1, STX17, STX18, STX19, STX1A, STX1B, STX2, STX3, STX4, STX5, STX6, STX7, STX8, STXBP1, STXBP3,
STXBP4, STYK1, STYX, STYXL1, SUCLA2, SUCLG1, SUCLG2, SUCO, SUFU, SUGCT, SUGP1, SUGP2, SUGT1, SULF2, SULT1A1, SULT1A2, SULT1B1, SULT1C4, SULT2B1, SULT6B1, SUMF2, SUMO1, SUN1, SUN2, SUN3,
SUOX, SUPT20H, SUPT3H, SUPT4H1, SUPT5H, SUPT6H, SUPV3L1, SURF1, SURF2, SURF4, SUSD1, SUSD3, SUSD4, SUSD6, SUV39H1, SUV39H2, SUZ12, SVIL, SVIP, SVOP, SVOPL, SWAP70, SWT1, SYAP1, SYBU,
SYCE2, SYCE3, SYCP2, SYDE2, SYF2, SYK, SYMPK, SYN3, SYNCRIP, SYNE1, SYNE2, SYNE3, SYNE4, SYNGAP1, SYNGR2, SYNGR3, SYNGR4, SYNJ1, SYNJ2, SYNJ2BP, SYNJ2BP-COX16, SYNM, SYNPO, SYNPO2L, SYNRG,
SYP, SYS1, SYS1-DBNDD2, SYSRN, SYT1, SYT11, SYT12, SYT13, SYT17, SYT5, SYT7, SYT8, SYT9, SYTL1, SYTL2, SYTL3, SYTL4, SYTL5, SYVN1, SZRD1, SZT2, TAB1, TAB2, TAB3, TAC4,
TACC1, TACC2, TACC3, TACO1, TACR1, TACR2, TACR3, TADA1, TADA3, TAF1, TAF10, TAF11, TAF12, TAF13, TAF15, TAF1A, TAF1B, TAF1C, TAF1D, TAF2, TAF4, TAF5L, TAF7, TAF9, TAFA2,
TAGLN, TAGLN2, TAL2, TALDO1, TAMM41, TANC1, TANGO2, TANK, TAOK1, TAOK2, TAOK3, TAP1, TAPBP, TAPBPL, TAPT1, TARBP1, TARBP2, TARS1, TARS2, TAS1R1, TAS2R1, TAS2R38, TASOR, TASOR2, TATDN1,
TATDN2, TATDN3, TAX1BP1, TBC1D1, TBC1D10A, TBC1D10B, TBC1D10C, TBC1D12, TBC1D13, TBC1D14, TBC1D15, TBC1D16, TBC1D17, TBC1D19, TBC1D2, TBC1D22B, TBC1D24, TBC1D30, TBC1D31, TBC1D4, TBC1D5, TBC1D7, TBC1D8, TBC1D8B, TBC1D9B,
TBCB, TBCC, TBCCD1, TBCD, TBCE, TBCEL, TBCK, TBK1, TBKBP1, TBL1X, TBL1XR1, TBP, TBX1, TBX18, TBX2, TBX21, TBX3, TBX4, TBX6, TC2N, TCAF1, TCAF2C, TCAIM, TCAP, TCEA1,
TCEA3, TCEAL3, TCEAL9, TCEANC, TCEANC2, TCERG1L, TCF12, TCF15, TCF25, TCF4, TCF7, TCF7L1, TCF7L2, TCHHL1, TCHP, TCIRG1, TCN2, TCOF1, TCP1, TCP11L2, TCTA, TCTN1, TDG, TDH, TDP1,
TDP2, TDRD12, TDRD5, TDRD7, TDRD9, TDRKH, TEAD1, TEAD2, TEAD3, TEAD4, TEC, TECPR1, TECPR2, TECR, TEDC1, TEDC2, TEF, TEFM, TEKT1, TEKT3, TEKT4, TEN1, TENM2, TENT4A, TENT4B,
TENT5A, TENT5B, TENT5C, TEP1, TERF1, TERF2, TES, TESK1, TESK2, TESMIN, TET3, TEX10, TEX14, TEX15, TEX2, TEX261, TEX30, TEX36, TEX44, TEX52, TEX55, TEX9, TFAP2A, TFAP2B, TFAP2C,
TFAP4, TFB1M, TFB2M, TFCP2, TFDP2, TFE3, TFEB, TFEC, TFF1, TFF3, TFG, TFIP11, TFPI, TFPI2, TFR2, TGDS, TGFA, TGFB1, TGFB3, TGFBI, TGFBR1, TGFBR2, TGFBR3, TGFBRAP1, TGIF1,
TGIF2, TGIF2-RAB5IF, TGM1, TGM2, TGM5, TGOLN2, TGS1, TH, THADA, THAP1, THAP10, THAP11, THAP12, THAP2, THAP3, THAP5, THAP7, THAP8, THAP9, THBD, THBS1, THBS2, THBS3, THBS4, THEM5,
THEM6, THOC1, THOC2, THOC6, THOP1, THPO, THRAP3, THRB, THRSP, THSD4, THTPA, THUMPD1, THUMPD3, THY1, THYN1, TIA1, TIAL1, TIAM1, TICAM2, TIFA, TIGAR, TIGD1, TIGD2, TIGD3, TIGD4,
TIGD6, TIGD7, TIMCC, TIMELESS, TIMM10, TIMM13, TIMM17B, TIMM22, TIMM29, TIMM50, TIMM8A, TIMM8B, TIMM9, TIMMDC1, TIMP3, TINAG, TINAGL1, TINCR, TINF2, TIPARP, TIPIN, TIPRL, TIRAP, TJAP1, TJP1,
TJP2, TJP3, TK1, TK2, TKFC, TKT, TLCD1, TLCD2, TLCD3B, TLCD4, TLCD4-RWDD3, TLE1, TLE2, TLE3, TLE4, TLE5, TLE6, TLK1, TLK2, TLL1, TLL2, TLN1, TLN2, TLNRD1, TLR1,
TLR5, TLR6, TLX1, TM2D1, TM2D2, TM2D3, TM4SF1, TM4SF4, TM7SF2, TMA16, TMA7, TMBIM1, TMBIM4, TMBIM6, TMC1, TMC4, TMC5, TMC6, TMC7, TMC8, TMCC1, TMCC2, TMCC3, TMCO1, TMCO2,
TMCO4, TMCO6, TMED10, TMED2, TMED3, TMED5, TMED7, TMED8, TMED9, TMEM100, TMEM101, TMEM102, TMEM105, TMEM106A, TMEM106B, TMEM106C, TMEM107, TMEM108, TMEM109, TMEM11, TMEM115, TMEM116, TMEM117, TMEM120A, TMEM121,
TMEM125, TMEM126B, TMEM127, TMEM128, TMEM129, TMEM130, TMEM131, TMEM132A, TMEM134, TMEM135, TMEM138, TMEM139, TMEM141, TMEM143, TMEM144, TMEM145, TMEM147, TMEM14A, TMEM14B, TMEM14C, TMEM150A, TMEM154, TMEM156, TMEM158, TMEM160,
TMEM161A, TMEM164, TMEM165, TMEM167A, TMEM167B, TMEM170B, TMEM171, TMEM175, TMEM177, TMEM179B, TMEM18, TMEM182, TMEM183A, TMEM184A, TMEM184C, TMEM185A, TMEM186, TMEM187, TMEM192, TMEM198, TMEM200B, TMEM201, TMEM203, TMEM205, TMEM209,
TMEM210, TMEM213, TMEM214, TMEM217, TMEM219, TMEM223, TMEM229B, TMEM231, TMEM234, TMEM237, TMEM238, TMEM238L, TMEM242, TMEM245, TMEM247, TMEM248, TMEM253, TMEM254, TMEM256, TMEM256-PLSCR3, TMEM259, TMEM26, TMEM265, TMEM266, TMEM267,
TMEM268, TMEM273, TMEM275, TMEM33, TMEM37, TMEM38A, TMEM39A, TMEM39B, TMEM40, TMEM41A, TMEM41B, TMEM43, TMEM45A, TMEM50A, TMEM50B, TMEM51, TMEM52, TMEM53, TMEM54, TMEM59, TMEM62, TMEM63A, TMEM63C, TMEM64, TMEM67,
TMEM68, TMEM69, TMEM70, TMEM71, TMEM79, TMEM80, TMEM82, TMEM86A, TMEM87A, TMEM87B, TMEM9, TMEM91, TMEM92, TMEM94, TMEM95, TMEM9B, TMIE, TMIGD1, TMIGD3, TMLHE, TMOD2, TMOD3, TMOD4, TMPO, TMPPE,
TMPRSS11A, TMPRSS11D, TMPRSS11E, TMPRSS11F, TMPRSS12, TMPRSS13, TMPRSS2, TMPRSS3, TMPRSS4, TMPRSS7, TMSB10, TMSB4X, TMT1A, TMTC2, TMTC3, TMUB1, TMUB2, TMX3, TMX4, TNC, TNF, TNFAIP1, TNFAIP2, TNFAIP3, TNFAIP8,
TNFRSF10A, TNFRSF10C, TNFRSF12A, TNFRSF13C, TNFRSF14, TNFRSF19, TNFRSF1A, TNFRSF21, TNFRSF25, TNFRSF8, TNFSF10, TNFSF12, TNFSF13, TNFSF14, TNFSF15, TNIK, TNIP1, TNIP2, TNK1, TNK2, TNKS2, TNNC1, TNNC2, TNNT1, TNNT2,
TNPO1, TNPO2, TNPO3, TNRC18, TNRC6A, TNRC6B, TNRC6C, TNS1, TNS2, TNS3, TNS4, TNXB, TOB1, TOB2, TOE1, TOLLIP, TOM1, TOM1L1, TOM1L2, TOMM20L, TOMM22, TOMM34, TOMM40, TOMM40L, TOMM6,
TOMM70, TOP1, TOP1MT, TOP2A, TOP3B, TOP6BL, TOR1A, TOR1AIP1, TOR1B, TOR3A, TOR4A, TP53, TP53BP1, TP53I11, TP53I13, TP53I3, TP53INP1, TP53INP2, TP53TG5, TP73, TPCN1, TPD52, TPD52L1, TPD52L2, TPGS2,
TPI1, TPK1, TPM1, TPM2, TPM3, TPM4, TPP2, TPPP, TPR, TPRA1, TPRG1, TPRKB, TPRN, TPSD1, TPSG1, TPST1, TPT1, TRA2B, TRABD, TRABD2A, TRADD, TRAF1, TRAF2, TRAF3IP2, TRAF3IP3,
TRAF4, TRAF6, TRAF7, TRAFD1, TRAIP, TRAJ23, TRAJ24, TRAJ37, TRAJ38, TRAJ52, TRAJ6, TRAJ7, TRAK1, TRAK2, TRAM1, TRAM2, TRAP1, TRAPPC1, TRAPPC10, TRAPPC11, TRAPPC12, TRAPPC13, TRAPPC14, TRAPPC2, TRAPPC2B,
TRAPPC2L, TRAPPC3, TRAPPC4, TRAPPC6A, TRAPPC8, TRAPPC9, TRAV8-3, TRAV8-7, TRBJ2-1, TRBJ2-2, TRBJ2-2P, TRBV13, TRBV20-1, TRDJ1, TRDMT1, TREM1, TREX1, TREX2, TRGV1, TRGV11, TRGV9, TRHDE, TRIB1, TRIB2, TRIB3,
TRIL, TRIM11, TRIM13, TRIM14, TRIM16, TRIM16L, TRIM17, TRIM2, TRIM22, TRIM23, TRIM24, TRIM25, TRIM26, TRIM27, TRIM28, TRIM29, TRIM3, TRIM31, TRIM32, TRIM33, TRIM34, TRIM35, TRIM36, TRIM37, TRIM38,
TRIM39, TRIM4, TRIM41, TRIM45, TRIM46, TRIM5, TRIM52, TRIM56, TRIM59, TRIM6, TRIM6-TRIM34, TRIM62, TRIM65, TRIM69, TRIM7, TRIM9, TRIML1, TRIO, TRIOBP, TRIP10, TRIP11, TRIP12, TRIP13, TRIP4, TRIP6,
TRIQK, TRIT1, TRMO, TRMT1, TRMT11, TRMT112, TRMT13, TRMT1L, TRMT2A, TRMT44, TRMT5, TRMT6, TRMT61A, TRMT9B, TRMU, TRNAU1AP, TRNT1, TROAP, TRPC1, TRPC4AP, TRPC6, TRPC7, TRPM1, TRPM2, TRPM4,
TRPM7, TRPM8, TRPS1, TRPT1, TRPV2, TRPV3, TRPV4, TRPV6, TRRAP, TRUB1, TRUB2, TSACC, TSC1, TSC2, TSC22D1, TSC22D2, TSC22D3, TSC22D4, TSEN15, TSEN34, TSEN54, TSFM, TSGA10, TSHR, TSHZ1,
TSKU, TSLIG1, TSLIG2, TSLIG3A, TSLIG3B, TSLIG3C, TSN, TSNARE1, TSNAX, TSNAX-DISC1, TSNAXIP1, TSPAN1, TSPAN10, TSPAN12, TSPAN13, TSPAN14, TSPAN15, TSPAN19, TSPAN3, TSPAN31, TSPAN32, TSPAN33, TSPAN4, TSPAN9, TSPO,
TSPYL2, TSPYL5, TSR1, TSSC4, TSSK2, TSSK3, TSSK6, TST, TSTD1, TSTD2, TSTD3P, TTBK1, TTC12, TTC13, TTC14, TTC16, TTC17, TTC19, TTC21A, TTC21B, TTC22, TTC23, TTC23L, TTC27, TTC28,
TTC3, TTC31, TTC32, TTC34, TTC38, TTC39A, TTC39B, TTC39C, TTC4, TTC6, TTC7A, TTC7B, TTC8, TTC9, TTC9C, TTI2, TTK, TTL, TTLL11, TTLL12, TTLL4, TTLL5, TTLL6, TTLL9, TTPA,
TTPAL, TTR, TTYH1, TTYH2, TTYH3, TUBA1A, TUBA1C, TUBA4A, TUBAL3, TUBB, TUBB1, TUBB2A, TUBB3, TUBB4B, TUBB6, TUBD1, TUBG1, TUBG2, TUBGCP2, TUBGCP3, TUFM, TUFT1, TULP2, TULP3, TUSC1,
TUSC2, TUSC3, TUT1, TUT4, TUT7, TVP23B, TVP23C, TWF1, TWIST1, TWNK, TXLNA, TXLNG, TXN, TXN2, TXNDC11, TXNDC12, TXNDC15, TXNDC16, TXNDC5, TXNDC9, TXNIP, TXNL1, TXNL4A, TXNRD1, TXNRD2,
TYK2, TYMS, TYRO3, TYRP1, TYSND1, TYW1B, TYW2, TYW3, TYW5, U2AF1L4, U2AF2, U2SURP, UACA, UAP1, UAP1L1, UBA1, UBA2, UBA3, UBA5, UBA52, UBA7, UBAC1, UBAC2, UBALD1, UBALD2,
UBAP1, UBAP2, UBAP2L, UBASH3B, UBB, UBC, UBE2A, UBE2B, UBE2C, UBE2D1, UBE2D3, UBE2E1, UBE2E2, UBE2F, UBE2F-SCLY, UBE2G2, UBE2H, UBE2I, UBE2J1, UBE2K, UBE2L5, UBE2N, UBE2Q1, UBE2Q2, UBE2S,
UBE2T, UBE2V1, UBE2V2, UBE2W, UBE2Z, UBE3A, UBE3B, UBE3C, UBE3D, UBE4A, UBE4B, UBL3, UBL4A, UBL5, UBL7, UBLCP1, UBN1, UBP1, UBQLN1, UBQLN4, UBR4, UBR5, UBR7, UBTD1, UBTF,
UBXN1, UBXN2A, UBXN4, UCHL3, UCHL5, UCK2, UCN, UCP2, UEVLD, UFC1, UFL1, UFSP1, UGCG, UGDH, UGGT1, UGGT2, UGP2, UGT1A6, UGT2B7, UHRF1, UHRF2, UIMC1, ULBP1, ULBP3, ULK1,
ULK3, ULK4, UMAD1, UMODL1, UMPS, UNC119, UNC119B, UNC13B, UNC13C, UNC13D, UNC45A, UNC45B, UNC5B, UNC5C, UNC5CL, UNC79, UNC80, UNC93A, UNC93B1, UNK, UNKL, UPF1, UPF2, UPF3A, UPF3B,
UPK1A, UPK1B, UPK2, UPK3A, UPK3B, UPP1, UPP2, UQCC1, UQCC3, UQCC4, UQCC5, UQCC6, UQCR11, UQCRB, UQCRC1, UQCRC2, UQCRH, UQCRQ, URB1, URB2, URGCP, URGCP-MRPS24, URM1, UROC1, UROS,
USB1, USF1, USF2, USF3, USH1C, USH1G, USO1, USP10, USP11, USP12, USP13, USP15, USP17L24, USP18, USP19, USP2, USP20, USP21, USP22, USP24, USP25, USP28, USP3, USP30, USP32,
USP33, USP35, USP37, USP39, USP4, USP40, USP42, USP43, USP45, USP47, USP48, USP49, USP53, USP54, USP6NL, USP7, USP8, USP9X, USPL1, UTP11, UTP25, UTP3, UTP6, UTRN, UTY,
UVRAG, UVSSA, UXS1, VAC14, VAMP1, VAMP3, VAMP4, VAMP5, VAMP7, VAMP8, VANGL1, VAPA, VAPB, VARS1, VARS2, VASH1, VASN, VASP, VAT1, VAV1, VAV3, VAX2, VBP1, VCAM1, VCF1,
VCF2, VCL, VCP, VCPKMT, VCX2, VDAC2, VDAC3, VEGFA, VEGFC, VEPH1, VEZF1, VEZT, VGF, VGLL1, VGLL3, VGLL4, VHL, VILL, VIPAS39, VIPR1, VIRMA, VKORC1, VKORC1L1, VMA21, VMA22,
VMAC, VMP1, VNN2, VOPP1, VPS11, VPS13A, VPS13B, VPS13C, VPS16, VPS18, VPS26A, VPS26C, VPS29, VPS33A, VPS35L, VPS36, VPS37A, VPS37B, VPS37C, VPS37D, VPS39, VPS45, VPS4A, VPS4B, VPS50,
VPS51, VPS52, VPS53, VPS54, VPS72, VPS8, VPS9D1, VRK1, VRK2, VRK3, VRTN, VSIG10, VSIG10L, VSIG2, VSIG8, VSIR, VSNL1, VSTM2A, VSTM2B, VSTM5, VSX1, VTCN1, VTI1A, VTI1B, VWA1,
VWA3B, VWA5A, VWA5B2, VWA7, VWA8, VWC2L, VWCE, VWF, VXN, WARS1, WARS2, WAS, WASF2, WASHC2A, WASHC4, WASL, WBP1, WBP1L, WBP2, WBP4, WDCP, WDFY1, WDFY2, WDFY3, WDFY4,
WDHD1, WDPCP, WDR1, WDR11, WDR12, WDR17, WDR20, WDR24, WDR25, WDR27, WDR3, WDR31, WDR33, WDR35, WDR36, WDR37, WDR38, WDR4, WDR41, WDR43, WDR44, WDR45, WDR45B, WDR47, WDR48,
WDR5, WDR53, WDR54, WDR55, WDR59, WDR5B, WDR6, WDR62, WDR64, WDR70, WDR72, WDR73, WDR75, WDR77, WDR81, WDR82, WDR86, WDR87, WDR89, WDR90, WDR91, WDR93, WDSUB1, WDTC1, WEE1,
WFDC13, WFDC2, WFDC3, WFS1, WHAMM, WHR1, WHRN, WIPF1, WIPI1, WIZ, WLS, WNK1, WNK4, WNT10A, WNT10B, WNT11, WNT2B, WNT3, WNT5A, WNT5B, WNT6, WNT7B, WRAP53, WRN, WSB1,
WSB2, WSCD1, WT1, WTAP, WWC1, WWC2, WWOX, WWP1, WWP2, WWTR1, XBP1, XDH, XG, XIAP, XK, XKR4, XKR9, XKRX, XPA, XPC, XPNPEP1, XPNPEP3, XPO1, XPO4, XPO5,
XPO6, XPOT, XPR1, XRCC2, XRCC3, XRCC4, XRCC5, XRN1, XRRA1, XTBD1, XXYLT1, XYLB, XYLT2, YAP1, YARS1, YBEY, YBX3, YDJC, YEATS4, YES1, YIF1A, YIF1B, YIPF1, YIPF2, YIPF5,
YJU2B, YKT6, YLPM1, YME1L1, YOD1, YPEL1, YPEL2, YPEL3, YPEL5, YTHDC1, YTHDC2, YTHDF1, YTHDF2, YTHDF3, YWHAB, YWHAE, YWHAG, YWHAH, YWHAQ, YWHAZ, YY1, YY1AP1, ZACN, ZAR1L, ZBBX,
ZBED11, ZBED5, ZBED8, ZBED8L, ZBP1, ZBTB1, ZBTB12, ZBTB17, ZBTB18, ZBTB2, ZBTB20, ZBTB24, ZBTB25, ZBTB26, ZBTB3, ZBTB35, ZBTB37, ZBTB38, ZBTB4, ZBTB40, ZBTB41, ZBTB42, ZBTB44, ZBTB47, ZBTB48,
ZBTB49, ZBTB5, ZBTB7A, ZBTB7B, ZBTB7C, ZBTB9, ZC2HC1A, ZC2HC1C, ZC3H10, ZC3H11D, ZC3H12A, ZC3H12C, ZC3H14, ZC3H15, ZC3H18, ZC3H3, ZC3H4, ZC3H6, ZC3H7A, ZC3H7B, ZC3H8, ZC3HAV1, ZCCHC10, ZCCHC14, ZCCHC17,
ZCCHC2, ZCCHC24, ZCCHC4, ZCCHC7, ZCCHC8, ZCRB1, ZCWPW1, ZCWPW2, ZDHHC1, ZDHHC12, ZDHHC14, ZDHHC16, ZDHHC17, ZDHHC18, ZDHHC2, ZDHHC20, ZDHHC21, ZDHHC22, ZDHHC23, ZDHHC24, ZDHHC3, ZDHHC4, ZDHHC5, ZDHHC6, ZDHHC7,
ZEB1, ZEB2, ZER1, ZFAND1, ZFAND2A, ZFAND2B, ZFAND3, ZFAND4, ZFAND5, ZFAND6, ZFC3H1, ZFHX2, ZFHX4, ZFP1, ZFP14, ZFP2, ZFP3, ZFP30, ZFP36, ZFP36L1, ZFP36L2, ZFP41, ZFP62, ZFP91, ZFP91-CNTF,
ZFPL1, ZFPM1, ZFPM2, ZFTRAF1, ZFYVE1, ZFYVE16, ZFYVE19, ZFYVE21, ZFYVE28, ZG16B, ZGRF1, ZHX1, ZHX1-C8orf76, ZHX2, ZHX3, ZIC2, ZIC3, ZIC4, ZIK1, ZKSCAN1, ZKSCAN2, ZKSCAN4, ZKSCAN5, ZMAT2, ZMAT3,
ZMIZ1, ZMIZ2, ZMPSTE24, ZMYM2, ZMYM5, ZMYND10, ZMYND11, ZMYND15, ZMYND19, ZMYND8, ZNF10, ZNF101, ZNF106, ZNF107, ZNF114, ZNF121, ZNF124, ZNF133, ZNF136, ZNF138, ZNF140, ZNF142, ZNF143, ZNF148, ZNF155,
ZNF16, ZNF160, ZNF165, ZNF169, ZNF174, ZNF18, ZNF180, ZNF181, ZNF184, ZNF19, ZNF195, ZNF2, ZNF20, ZNF200, ZNF202, ZNF205, ZNF212, ZNF213, ZNF215, ZNF217, ZNF219, ZNF221, ZNF223, ZNF224, ZNF226,
ZNF227, ZNF23, ZNF232, ZNF233, ZNF234, ZNF235, ZNF239, ZNF24, ZNF248, ZNF25, ZNF250, ZNF251, ZNF254, ZNF260, ZNF263, ZNF266, ZNF274, ZNF275, ZNF276, ZNF277, ZNF28, ZNF280A, ZNF280C, ZNF280D, ZNF281,
ZNF282, ZNF283, ZNF284, ZNF286A, ZNF286B, ZNF287, ZNF292, ZNF296, ZNF3, ZNF300, ZNF302, ZNF304, ZNF318, ZNF319, ZNF32, ZNF320, ZNF321P, ZNF324, ZNF324B, ZNF326, ZNF329, ZNF331, ZNF337, ZNF33A, ZNF33B,
ZNF34, ZNF345, ZNF35, ZNF350, ZNF354A, ZNF354B, ZNF365, ZNF367, ZNF37A, ZNF383, ZNF384, ZNF385A, ZNF385B, ZNF391, ZNF394, ZNF395, ZNF397, ZNF398, ZNF404, ZNF407, ZNF408, ZNF41, ZNF410, ZNF415, ZNF419,
ZNF420, ZNF425, ZNF426, ZNF428, ZNF43, ZNF432, ZNF433, ZNF436, ZNF438, ZNF439, ZNF44, ZNF440, ZNF441, ZNF442, ZNF443, ZNF444, ZNF449, ZNF45, ZNF451, ZNF460, ZNF468, ZNF471, ZNF473, ZNF474, ZNF480,
ZNF484, ZNF486, ZNF487, ZNF490, ZNF491, ZNF497, ZNF500, ZNF501, ZNF503, ZNF507, ZNF510, ZNF511, ZNF511-PRAP1, ZNF512B, ZNF513, ZNF514, ZNF516, ZNF517, ZNF518A, ZNF524, ZNF527, ZNF528, ZNF529, ZNF530, ZNF532,
ZNF540, ZNF544, ZNF546, ZNF547, ZNF548, ZNF549, ZNF551, ZNF552, ZNF554, ZNF555, ZNF558, ZNF561, ZNF562, ZNF563, ZNF566, ZNF567, ZNF568, ZNF569, ZNF57, ZNF570, ZNF571, ZNF572, ZNF573, ZNF574, ZNF575,
ZNF576, ZNF579, ZNF580, ZNF581, ZNF583, ZNF584, ZNF585A, ZNF585B, ZNF586, ZNF587B, ZNF589, ZNF592, ZNF593, ZNF596, ZNF598, ZNF600, ZNF605, ZNF606, ZNF607, ZNF608, ZNF609, ZNF618, ZNF619, ZNF620, ZNF621,
ZNF622, ZNF623, ZNF624, ZNF625, ZNF625-ZNF20, ZNF626, ZNF627, ZNF628, ZNF629, ZNF638, ZNF641, ZNF646, ZNF652, ZNF653, ZNF654, ZNF665, ZNF667, ZNF668, ZNF669, ZNF670, ZNF670-ZNF695, ZNF672, ZNF674, ZNF675, ZNF680,
ZNF682, ZNF687, ZNF688, ZNF689, ZNF69, ZNF692, ZNF695, ZNF696, ZNF697, ZNF70, ZNF700, ZNF703, ZNF705A, ZNF706, ZNF707, ZNF708, ZNF709, ZNF710, ZNF713, ZNF714, ZNF718, ZNF721, ZNF726, ZNF736, ZNF74,
ZNF740, ZNF746, ZNF750, ZNF75A, ZNF75D, ZNF76, ZNF763, ZNF764, ZNF765, ZNF766, ZNF768, ZNF771, ZNF774, ZNF775, ZNF777, ZNF778, ZNF780A, ZNF780B, ZNF781, ZNF782, ZNF783, ZNF784, ZNF785, ZNF786, ZNF787,
ZNF788P, ZNF789, ZNF790, ZNF791, ZNF792, ZNF793, ZNF799, ZNF8, ZNF800, ZNF805, ZNF81, ZNF814, ZNF816, ZNF821, ZNF823, ZNF829, ZNF83, ZNF836, ZNF839, ZNF84, ZNF841, ZNF843, ZNF844, ZNF850, ZNF853,
ZNF860, ZNF862, ZNF865, ZNF875, ZNF878, ZNF879, ZNF880, ZNF888, ZNF891, ZNF93, ZNF99, ZNFX1, ZNG1A, ZNG1B, ZNG1C, ZNG1E, ZNHIT1, ZNHIT2, ZNHIT3, ZNHIT6, ZNRD2, ZNRF1, ZNRF2, ZNRF3, ZP1,
ZPR1, ZRANB2, ZRANB3, ZRSR2, ZSCAN10, ZSCAN16, ZSCAN2, ZSCAN20, ZSCAN21, ZSCAN25, ZSCAN30, ZSCAN31, ZSCAN32, ZSCAN5A, ZSWIM4, ZSWIM6, ZSWIM7, ZSWIM8, ZW10, ZWILCH, ZXDC, ZYG11A, ZYG11B, ZYX, ZZEF1,
ZZZ3

Transcription factor: GRHL2 (grainyhead like transcription factor 2)
